Stuttering
Homo sapiens, Enrichr library Jensen DISEASES

Set type: genes associated with a disease
Resource: http://diseases.jensenlab.org/

Genes (18):
AP4E1, C1orf56, CAMP, CD55, CNTNAP2, DRD2, FOXP2, GNPTAB, GNPTG, NAGPA, PDE5A, PLEKHB2, PROB1, PVALB, RCL1, SLC17A5, SOCS3, SOCS6
